Organism: Mus musculus
Source: RegNetwork

Targets (439):
Kcnmb2, Secisbp2l, Bcat2, Isoc2b, Sec11a, Ppp1r10, Slc35a2, Tmbim1, B4galt7, Unc45b, Sp6, Mapk9, Nfia, Luc7l2, Rps19, Pcdh17, Med12l, Cmas, Wfdc3, Hacd2, Pla2g15, Emx1, Gnaq, Litaf, Gprasp1,
Dcx, Rab14, Gja1, Skida1, Ffar2, Arglu1, Defa22, Ucp3, Wdr26, Nfkbie, Ina, Hnrnpl, Eya3, Chd6, Foxp2, Hdac9, Pif1, Bcl11a, Irs4, 2310061I04Rik, Elovl7, Gabpb1, Tmem184a, Fgf13, Dyrk2,
Tpm1, Jade2, Shisa6, Lrrc59, Svil, Cul7, Lrrc57, Morf4l2, Mafg, Maf, Spag11b, Onecut1, Ubfd1, Skp2, Fgf10, Erich1, Dok4, Psd3, Nfib, Nmb, Itsn2, Kdm7a, Cxcr4, Fgd1, Traf3,
Mepce, Plcb2, Sdf2, Zfp335, Nxph3, Ide, Zbtb18, Sall1, Slain1, Stmn1, Adam15, Ccsap, Pld3, Pcsk5, Pigo, Yrdc, Cplx2, Sptlc3, Fos, Lamc2, Cnpy4, Pcdh19, Yeats4, Muc19, Wdr27,
Ets1, Npr3, Stxbp1, Selenot, Abi1, Colec10, Map6, Msi2, Tmem192, Onecut3, Iyd, Nufip2, Igdcc4, Pcdh9, P4ha2, Lhfpl4, Aak1, Vav3, Faf1, Cacna1g, Ctns, Timp2, Selenok, Wnk1, Nfe2l1,
Cntnap3, Dhx9, Vasn, Mycbp2, Tsks, Zbtb10, Adamts6, Ccl21a, Gm527, Camta1, Slc27a4, Tspan15, Zbtb7b, Mfap5, Itprid2, Crem, Armcx1, Per1, Tpm3, Snap29, Zfp275, Hcfc1r1, Cep68, Sgtb, Ccdc126,
Adam17, Zfhx4, Usp9x, Tanc1, Eif2s1, Rgs7bp, Mef2c, Usp7, Sox6, Pramel17, Asph, Srgap3, Manf, Dppa3, Defa21, Cd96, Dusp16, Lrba, Dlg2, E330013P04Rik, Ssu2, Bcl7b, Pomgnt1, Man2a1, Eif4e3,
Robo2, Zic3, Kndc1, Hs3st2, Atxn7l3b, Camk2a, Phkb, Ppp4r1, Map4k3, Zfp474, Ccdc32, Mtdh, Fry, Akip1, Kcnk2, D430041D05Rik, Gvin-ps6, Otub1, Fam89b, Hspd1, Mrpl27, Stau1, Cadm2, Arid2, Pappa,
Abhd15, Col22a1, Rab39b, Defb20, Zdhhc21, Pou5f1, Nol4, Mbd5, Itpkb, Adamtsl3, Snx30, Rph3a, Braf, Tmc5, Kmt2a, Zdhhc18, Lrrc1, Rgl1, Terf2, Fgf9, Trim33, Vkorc1, Slc1a2, Actr2, Srsf2,
Pros1, Fkbp1a, Arl5a, Nova1, Ccnd1, Ca14, Fgfr2, Hnrnpul1, Smarcad1, Cd40lg, Rtn4, Rassf8, Entrep3, Eif4e2, Tmem121b, Epb41l1, Serinc5, 2300009A05Rik, Agap3, Unc5a, Duox1, Cbx5, Tet3, Clstn2, Slc20a1,
Cpeb3, Dsg1c, Muc17, Itga5, Zbtb43, Ccl21c, Phf20l1, Prkch, Gng12, Camk2g, Gss, Rnf145, Morf4l1, Slc4a4, Zc3h7a, Tbc1d8, Esyt2, Adam33, Zfp579, Atf2, Spink4, Mad2l1, Tmem74b, Pramel3a, Atg9a,
Kcnd2, Nrp1, Snx31, Mfsd6, Sh3pxd2a, Eif6, Vamp2, Fbln5, Rtn2, Pcbp1, Ublcp1, Cdc25b, Eef2k, Tnrc6b, Ppp1r17, Mmp17, Nadk2, Atp11a, Rspry1, Virma, Knstrn, Pkd2, Gmeb1, G3bp2, Ott,
Cbfb, Col2a1, Hmox2, Rusc2, Bbc3, Tmem229b, Tsr1, Mtus1, Bmp15, Itga9, Larp4, Dntt, Prex2, Ube2k, Nrl, Slc2a10, Mafb, Flicr, Senp2, Celsr2, Krt28, Septin8, Dcaf12, Ube2g1, Ss18l1,
Frzb, Hesx1, Sptssb, Ttn, Atp2b1, Serf2, Myoz1, Thsd7b, Chp1, Tmod1, Prrc2c, Polr2m, Cnep1r1, Cbx3, Klc4, Cnbp, Map2, Myo18a, Gga1, Gm5458, Vps25, Ehf, Sh3d19, Herc6, Ankrd22,
Arhgef10l, Atxn7l3, Ybx3, Efna4, Pou2f2, Hpn, Chic2, Phf20, N4bp2l1, Pias2, Son, Ptpn20, Pnisr, Fbxo42, Efl1, Ap4e1, Zfand3, Fmn1, Rin2, Pdia3, Jade1, Dcaf10, Clasp2, Dip2c, Mtch1,
Tmem163, Pvalb, Tanc2, Nsl1, Acvr1, Gnas, Rnf227, Lsmem1, Zfp866, Ube2q1, Tbc1d15, Kcnc1, Slmap, Wnt9b, Bnip5, Has2, Arhgap32, Prss16, Eif3f, Fam120a, Lmbr1l, Mmp11, Tln1, Rgp1, Fbxo33,
Syn2, Fam174a, Sema6a, Map4k5, Dnmt3a, Mob1b, Snx4, Hnrnpa2b1, Ablim1, Hapln1, Ccdc117, Tgfb3, Tmed9, Taf2, Adgra2, Defa20, Zbtb39, Psmd3, Mecom, Ssb, Tmem167b, Chtop, Scn8a, Hexa, Cacnb4,
Tcf25, Htr2a, Dab2ip, Samd8, Rnf19b, Ciita, Crk, Smtn, Gstcd, Zzz3, Dnpep, Nudt13, Nhsl1, 1110038F14Rik

Regulator: mmu-miR-338-3p
